ribosome disassembly
Macaca mulatta, Gene Ontology annotations

The disaggregation of a ribosome into its constituent components; includes the dissociation of ribosomal subunits.

Identifier: GO:0032790
Parent terms: is a organelle disassembly
Child terms with annotated genes: rescue of stalled cytosolic ribosome (31)
Aspect: biological process
Evidence codes: IBA biological aspect of ancestor; IEA electronic annotation

Genes annotated directly (2):
- GFM2 (GTP dependent ribosome recycling factor mitochondrial 2): involved in, IEA; IBA
- MRRF (mitochondrial ribosome recycling factor): involved in, IBA; IEA

Genes annotated directly: involved in, IEA (14):
CDK5RAP3, DDRGK1, HBS1L, EIF2D, PELO, MTIF3, DENR, UFL1, ASCC3, ABCE1, TRIP4, ASCC2, UFSP2, RNF10

Further genes annotated to more specific terms (21):
ANKZF1 EIF4E2 ELAC1 GCN1 GIGYF2 KLHDC10 LTN1 MTRFR NEMF RACK1 RCHY1 RNF14 RNF25 SAYSD1 SKIC2 SKIC3 SKIC8 TCF25 TRNT1 USP10 ZNF598
